# RNA polymerase III transcription pathway

Organism: Rattus norvegicus
Source: Rat Genome Database Pathway Ontology annotations
Evidence codes: ISO sequence orthology

The series of events governing the synthesis of transport/transfer RNA (tRNA) precursors, the small ribosomal rRNA and other small RNAs.

Genes annotated directly (39):
- Bdp1 (BDP1 general transcription factor IIIB subunit): ISO PMID:20890107; ISO PMID:23031840
- Brf1 (BRF1 general transcription factor IIIB subunit): ISO PMID:20890107; ISO PMID:23031840
- Brf2 (BRF2 general transcription factor 3B subunit): ISO PMID:20890107; ISO PMID:23031840
- Crcp (CGRP receptor component): ISO PMID:12391170
- Gtf3a (general transcription factor III A): ISO PMID:23031840
- Gtf3c1 (general transcription factor IIIC subunit 1): ISO PMID:23031840
- Gtf3c2 (general transcription factor IIIC subunit 2): ISO PMID:23031840
- Gtf3c3 (general transcription factor IIIC subunit 3): ISO PMID:23031840
- Gtf3c4 (general transcription factor IIIC subunit 4): ISO PMID:23031840
- Gtf3c5 (general transcription factor IIIC subunit 5): ISO PMID:23031840
- Gtf3c6 (general transcription factor 3C subunit 6): ISO PMID:23031840
- Maf1 (MAF1 negative regulator of RNA polymerase III): ISO PMID:23031840; ISO PMID:23165150
- Polr1c (RNA polymerase I and III subunit C): ISO PMID:12391170; ISO PMID:20890107
- Polr1d (RNA polymerase I and III subunit D): ISO PMID:12391170
- Polr2e (RNA polymerase II, I and III subunit E): ISO PMID:12391170; ISO PMID:20890107
- Polr2f (RNA polymerase II, I and III subunit F): ISO PMID:12391170; ISO PMID:20890107
- Polr2h (RNA polymerase II, I and III subunit H): ISO PMID:12391170
- Polr2k (RNA polymerase II, I and III subunit K): ISO PMID:12391170; ISO PMID:20890107
- Polr2l (RNA polymerase II, I and III subunit L): ISO PMID:12391170
- Polr3a (RNA polymerase III subunit A): ISO PMID:12391170; ISO PMID:20890107
- Polr3b (RNA polymerase III subunit B): ISO PMID:12391170; ISO PMID:20890107
- Polr3c (RNA polymerase III subunit C): ISO PMID:12391170; ISO PMID:20890107
- Polr3d (RNA polymerase III subunit D): ISO PMID:12391170; ISO PMID:20890107
- Polr3e (RNA polymerase III subunit E): ISO PMID:12391170; ISO PMID:20890107
- Polr3f (RNA polymerase III subunit F): ISO PMID:12391170; ISO PMID:20890107
- Polr3g (RNA polymerase III subunit G): ISO PMID:12391170; ISO PMID:20890107
- Polr3gl (RNA polymerase III subunit GL): ISO PMID:20890107
- Polr3h (RNA polymerase III subunit H): ISO PMID:12391170; ISO PMID:20890107
- Polr3k (RNA polymerase III subunit K): ISO PMID:12391170; ISO PMID:20890107
- Pou2f1 (POU class 2 homeobox 1): ISO PMID:20890107
- Rb1 (RB transcriptional corepressor 1): ISO PMID:23063750
- Snapc1 (small nuclear RNA activating complex, polypeptide 1): ISO PMID:23031840
- Snapc2 (small nuclear RNA activating complex, polypeptide 2): ISO PMID:23031840
- Snapc3 (small nuclear RNA activating complex, polypeptide 3): ISO PMID:23031840
- Snapc4 (small nuclear RNA activating complex, polypeptide 4): ISO PMID:23031840
- Snapc5 (small nuclear RNA activating complex, polypeptide 5): ISO PMID:23031840
- Sub1 (SUB1 regulator of transcription): ISO PMID:23128323; ISO PMID:23165150
- Tbp (TATA box binding protein): ISO PMID:20890107; ISO PMID:23031840
- Zfp143 (zinc finger protein 143): ISO PMID:20890107

Further genes annotated to more specific terms (19):
Clp1, Elac1, Elac2, Pop1, Pop4, Pop5, Pop7, Rpp14, Rpp21, Rpp25, Rpp30, Rpp38, Rpp40, Rtcb, Ssb, Tsen15, Tsen2, Tsen34, Tsen54

Identifier: PW:0000128
Parent terms: is a eukaryotic RNA polymerase transcription pathway
Child terms with annotated genes: tRNA maturation pathway (19)
